Gene set: PRR34-AS1
Species: Homo sapiens
Database: Enrichr library lncHUB lncRNA Co-Expression
Set type: genes whose expression correlates most with the named gene across public RNA-seq samples
Resource: https://amp.pharm.mssm.edu/lnchub/

Genes (100):
- ANAPC15 (anaphase promoting complex subunit 15)
- AP2S1 (adaptor related protein complex 2 subunit sigma 1)
- ARL6IP4 (ARF like GTPase 6 interacting protein 4)
- ATP5F1D (ATP synthase F1 subunit delta)
- ATP5F1E (ATP synthase F1 subunit epsilon)
- ATP5ME (ATP synthase membrane subunit e)
- ATP5MGL (ATP synthase membrane subunit g like)
- ATP5MJ (ATP synthase membrane subunit j)
- AURKAIP1 (aurora kinase A interacting protein 1)
- BLOC1S1 (biogenesis of lysosomal organelles complex 1 subunit 1)
- BRMS1 (BRMS1 transcriptional repressor and anoikis regulator)
- C19orf73 (chromosome 19 open reading frame 73)
- CCDC12 (coiled-coil domain containing 12)
- CDC26 (cell division cycle 26)
- CDPF1 (cysteine rich DPF motif domain containing 1)
- CHMP2A (charged multivesicular body protein 2A)
- COMMD4 (COMM domain containing 4)
- COPS9 (COP9 signalosome subunit 9)
- COX14 (cytochrome c oxidase assembly factor COX14)
- COX17 (cytochrome c oxidase copper chaperone COX17)
- DNLZ (DNL-type zinc finger)
- EDF1 (endothelial differentiation related factor 1)
- ELOB (elongin B)
- EMC9 (ER membrane protein complex subunit 9)
- ENDOG (endonuclease G)
- FAM174C (family with sequence similarity 174 member C)
- FDX2 (ferredoxin 2)
- FKBP2 (FKBP prolyl isomerase 2)
- GADD45GIP1 (GADD45G interacting protein 1)
- HINT2 (histidine triad nucleotide binding protein 2)
- HRAS (HRas proto-oncogene, GTPase)
- HSCB (HscB mitochondrial iron-sulfur cluster cochaperone)
- JOSD2 (Josephin domain containing 2)
- LAMTOR2 (late endosomal/lysosomal adaptor, MAPK and MTOR activator 2)
- LAMTOR4 (late endosomal/lysosomal adaptor, MAPK and MTOR activator 4)
- LBHD1 (LBH domain containing 1)
- LENG1 (leukocyte receptor cluster member 1)
- LSMEM2 (leucine rich single-pass membrane protein 2)
- MBLAC1 (metallo-beta-lactamase domain containing 1)
- MCAT (malonyl-CoA-acyl carrier protein transacylase)
- MICOS13 (mitochondrial contact site and cristae organizing system subunit 13)
- MRPL23 (mitochondrial ribosomal protein L23)
- MRPL27 (mitochondrial ribosomal protein L27)
- MRPL28 (mitochondrial ribosomal protein L28)
- MRPL41 (mitochondrial ribosomal protein L41)
- MRPL52 (mitochondrial ribosomal protein L52)
- MRPL53 (mitochondrial ribosomal protein L53)
- MRPL54 (mitochondrial ribosomal protein L54)
- MRPL55 (mitochondrial ribosomal protein L55)
- MYL5 (myosin light chain 5)
- MZT2B (mitotic spindle organizing protein 2B)
- NAA38 (N-alpha-acetyltransferase 38, NatC auxiliary subunit)
- NDUFA1 (NADH:ubiquinone oxidoreductase subunit A1)
- NDUFA11 (NADH:ubiquinone oxidoreductase subunit A11)
- NDUFA13 (NADH:ubiquinone oxidoreductase subunit A13)
- NDUFA2 (NADH:ubiquinone oxidoreductase subunit A2)
- NDUFA3 (NADH:ubiquinone oxidoreductase subunit A3)
- NDUFA6 (NADH:ubiquinone oxidoreductase subunit A6)
- NDUFA8 (NADH:ubiquinone oxidoreductase subunit A8)
- NDUFAF2 (NADH:ubiquinone oxidoreductase complex assembly factor 2)
- NDUFAF8 (NADH:ubiquinone oxidoreductase complex assembly factor 8)
- NDUFB1 (NADH:ubiquinone oxidoreductase subunit B1)
- NDUFB10 (NADH:ubiquinone oxidoreductase subunit B10)
- NDUFB7 (NADH:ubiquinone oxidoreductase subunit B7)
- NDUFS6 (NADH:ubiquinone oxidoreductase subunit S6)
- NENF (neudesin neurotrophic factor)
- PAM16 (presequence translocase associated motor 16)
- PET100 (PET100 cytochrome c oxidase chaperone)
- PHPT1 (phosphohistidine phosphatase 1)
- PMFBP1 (polyamine modulated factor 1 binding protein 1)
- PPCDC (phosphopantothenoylcysteine decarboxylase)
- PSMG3 (proteasome assembly chaperone 3)
- PTGES3L-AARSD1 (PTGES3L-AARSD1 readthrough)
- PTTG2 (pituitary tumor-transforming 2)
- RAD9A (RAD9 checkpoint clamp component A)
- RBX1 (ring-box 1)
- REX1BD (required for excision 1-B domain containing)
- ROMO1 (reactive oxygen species modulator 1)
- RPS19BP1 (ribosomal protein S19 binding protein 1)
- SAC3D1 (SAC3 domain containing 1)
- SMDT1 (single-pass membrane protein with aspartate rich tail 1)
- SSNA1 (SS nuclear autoantigen 1)
- SURF2 (surfeit 2)
- SWI5 (SWI5 homologous recombination repair protein)
- TEN1 (TEN1 subunit of CST complex)
- TIMM10 (translocase of inner mitochondrial membrane 10)
- TMEM208 (transmembrane protein 208)
- TSR3 (TSR3 ribosome maturation factor)
- TSSC4 (tumor suppressing subtransferable candidate 4)
- TZMP1 (transition zone microprotein 1)
- UQCC3 (ubiquinol-cytochrome c reductase complex assembly factor 3)
- UQCC5 (ubiquinol-cytochrome c reductase complex assembly factor 5)
- UQCR10 (ubiquinol-cytochrome c reductase, complex III subunit X)
- UQCR11 (ubiquinol-cytochrome c reductase, complex III subunit XI)
- UQCRQ (ubiquinol-cytochrome c reductase complex III subunit VII)
- XTBD1 (XRN2 binding domain containing 1)
- ZMAT5 (zinc finger matrin-type 5)
- ZNF524 (zinc finger protein 524)
- ZNF593 (zinc finger protein 593)
- ZNHIT2 (zinc finger HIT-type containing 2)
